ceramide glucosyltransferase activity (GO:0008120)
Mus musculus, miEAA, GO Annotations indirect mature

microRNAs (7):
- mmu-miR-149-5p
- mmu-miR-17-5p
- mmu-miR-24-3p
- mmu-miR-297a-5p
- mmu-miR-324-3p
- mmu-miR-340-5p
- mmu-miR-758-3p
